abdominal obesity-metabolic syndrome 3
Xenopus tropicalis, Alliance of Genome Resources disease annotations

An abdominal obesity-metabolic syndrome that has material basis in heterozygous mutation in the DYRK1B gene on chromosome 19q13.

Identifier: DOID:0060612
Synonyms: AOMS3; central obesity, type 2 diabetes, hypertension, and early-onset coronary artery disease; DYRK1B-related condition
Parent terms: is a abdominal obesity-metabolic syndrome
Evidence codes: IEA electronic annotation

Associated genes (1):
- dyrk1a.2 (dual-specificity tyrosine-(Y)-phosphorylation regulated kinase 1A, gene 2): implicated via orthology, IEA based on DYRK1B (Hsa)
